Organism: Mus musculus
Source: Mouse Genome Informatics, Mammalian Phenotype annotations of single-gene genotypes

Genes whose perturbation gives this phenotype (2):
- Csf1 (colony stimulating factor 1 (macrophage)): Csf1<op>/Csf1<op> PMID:1887865
- Wnt7a (WNT family member 7A): Wnt7a<tm1Amc>/Wnt7a<tm1Amc> PMID:9790192

Phenotype: abnormal uterine epithelium development
any anomaly in the progression of an epithelium of the uterus over time from its initial formation to the mature structure
Identifier: MP:0031336
Synonyms: abnormal uterine epithelial development; abnormal uterus epithelial development; abnormal uterus epithelium development
Parent terms: is a abnormal uterus development
